Organism: Bos taurus
Source: Gene Ontology annotations
Aspect: biological process
Evidence codes: IBA biological aspect of ancestor; IEA electronic annotation; IEP expression pattern; ISS sequence or structural similarity

Genes annotated directly (10):
- CLEC3B (C-type lectin domain family 3 member B): involved in, IEP PMID:7798325; IBA
- FBXL15 (F-box and leucine rich repeat protein 15): involved in, ISS
- SBDS (SBDS ribosome maturation factor): involved in, ISS; IEA
- IBSP (integrin binding sialoprotein): involved in, IEP PMID:7798325; IBA
- ALPL (alkaline phosphatase, biomineralization associated): involved in, ISS; IBA
- P31098: involved in, IBA
- SPP1 (secreted phosphoprotein 1): involved in, IBA
- LGR4 (leucine rich repeat containing G protein-coupled receptor 4): involved in, ISS; IEA
- ATF4 (activating transcription factor 4): involved in, ISS
- ALOX15 (arachidonate 15-lipoxygenase): involved in, ISS

Genes annotated directly: involved in, IEA (10):
ANKH, ASPN, CER1, CYP27B1, IFITM5, MMP13, PHOSPHO1, PRICKLE1, PTH, PTHLH

Further genes annotated to more specific terms (2):
- IGF1 (insulin like growth factor 1)
- CCDC154 (coiled-coil domain containing 154)

GO term: bone mineralization
The deposition of hydroxyapatite, a form of calcium phosphate with the formula Ca10(PO4)6(OH)2, in bone tissue.
Identifier: GO:0030282
Parent terms: is a biomineral tissue development; is a animal gross anatomical part developmental process; part of ossification
Child terms with annotated genes: bone mineralization involved in bone maturation (3)
